Organism: Mus musculus
Source: Gene Ontology annotations
Aspect: biological process
Evidence codes: IEA electronic annotation; ISO sequence orthology; ISS sequence or structural similarity

Genes annotated directly (3):
- Coro1b (coronin, actin binding protein 1B): involved in, ISO
- Kank1 (KN motif and ankyrin repeat domains 1): involved in, IEA; ISO
- Arpin (actin-related protein 2/3 complex inhibitor): involved in, ISS; IEA; ISO

GO term: negative regulation of lamellipodium morphogenesis
Any process that stops, prevents or reduces the frequency, rate or extent of lamellipodium morphogenesis.
Identifier: GO:2000393
Parent terms: is a negative regulation of developmental process; is a negative regulation of lamellipodium organization; is a regulation of lamellipodium morphogenesis
Regulates: negatively regulates lamellipodium morphogenesis
